Organism: Homo sapiens
Source: miEAA, NPInter mature

microRNAs (12):
hsa-miR-758-3p, hsa-miR-129-5p, hsa-miR-2054, hsa-miR-205-5p, hsa-miR-548o-3p, hsa-miR-511-5p, hsa-miR-19b-1-5p, hsa-miR-219a-5p, hsa-miR-19a-3p, hsa-miR-191-3p, hsa-miR-4782-5p, hsa-miR-301b-3p

microRNA set: CYLD
